# GO0051457 maintenance of protein location in nucleus

Organism: Homo sapiens
Source: miEAA, miRWalk GO mature

microRNAs (22):
hsa-miR-32-5p, hsa-miR-92a-3p, hsa-miR-21-5p, hsa-miR-26b-5p, hsa-miR-93-5p, hsa-miR-375-3p, hsa-miR-16-5p, hsa-miR-101-3p, hsa-miR-877-3p, hsa-miR-197-3p, hsa-miR-378a-3p, hsa-miR-18a-5p, hsa-miR-423-3p, hsa-miR-125b-5p, hsa-miR-1180-3p, hsa-miR-23b-3p, hsa-miR-335-5p, hsa-miR-215-5p, hsa-miR-192-5p, hsa-miR-155-5p, hsa-miR-214-3p, hsa-miR-128-3p
